Organism: Homo sapiens
Source: GTRD 20.06 (part 6 of 17)
Method: at least one ChIP-seq meta-cluster of the factor in the promoter, -1000 to +100 bp from the transcription start site

Bound genes, continued:
ENSG00000229083, ENSG00000229086, ENSG00000229087, ENSG00000229088, ENSG00000229092, ENSG00000229101, ENSG00000229104, ENSG00000229106, ENSG00000229107, ENSG00000229112, ENSG00000229115, ENSG00000229119, ENSG00000229120, ENSG00000229122, ENSG00000229127, ENSG00000229131, ENSG00000229140, ENSG00000229143, ENSG00000229152, ENSG00000229155, ENSG00000229161, ENSG00000229167, ENSG00000229173, ENSG00000229182, ENSG00000229186,
ENSG00000229190, ENSG00000229204, ENSG00000229207, ENSG00000229211, ENSG00000229212, ENSG00000229220, ENSG00000229221, ENSG00000229237, ENSG00000229241, ENSG00000229247, ENSG00000229249, ENSG00000229251, ENSG00000229254, ENSG00000229259, ENSG00000229266, ENSG00000229273, ENSG00000229276, ENSG00000229282, ENSG00000229287, ENSG00000229288, ENSG00000229291, ENSG00000229299, ENSG00000229303, ENSG00000229316, ENSG00000229324,
ENSG00000229325, ENSG00000229332, ENSG00000229334, ENSG00000229336, ENSG00000229338, ENSG00000229345, ENSG00000229357, ENSG00000229358, ENSG00000229360, ENSG00000229365, ENSG00000229367, ENSG00000229386, ENSG00000229388, ENSG00000229389, ENSG00000229390, ENSG00000229399, ENSG00000229401, ENSG00000229407, ENSG00000229409, ENSG00000229413, ENSG00000229421, ENSG00000229435, ENSG00000229436, ENSG00000229447, ENSG00000229462,
ENSG00000229468, ENSG00000229473, ENSG00000229485, ENSG00000229486, ENSG00000229487, ENSG00000229497, ENSG00000229498, ENSG00000229508, ENSG00000229509, ENSG00000229511, ENSG00000229520, ENSG00000229530, ENSG00000229539, ENSG00000229546, ENSG00000229550, ENSG00000229559, ENSG00000229560, ENSG00000229582, ENSG00000229585, ENSG00000229590, ENSG00000229593, ENSG00000229594, ENSG00000229595, ENSG00000229599, ENSG00000229609,
ENSG00000229612, ENSG00000229616, ENSG00000229625, ENSG00000229626, ENSG00000229629, ENSG00000229642, ENSG00000229647, ENSG00000229652, ENSG00000229658, ENSG00000229664, ENSG00000229666, ENSG00000229672, ENSG00000229693, ENSG00000229694, ENSG00000229703, ENSG00000229707, ENSG00000229715, ENSG00000229723, ENSG00000229738, ENSG00000229742, ENSG00000229744, ENSG00000229747, ENSG00000229749, ENSG00000229751, ENSG00000229754,
ENSG00000229758, ENSG00000229761, ENSG00000229766, ENSG00000229782, ENSG00000229785, ENSG00000229792, ENSG00000229814, ENSG00000229816, ENSG00000229827, ENSG00000229840, ENSG00000229853, ENSG00000229857, ENSG00000229862, ENSG00000229878, ENSG00000229886, ENSG00000229892, ENSG00000229899, ENSG00000229900, ENSG00000229906, ENSG00000229918, ENSG00000229919, ENSG00000229922, ENSG00000229931, ENSG00000229938, ENSG00000229944,
ENSG00000229947, ENSG00000229949, ENSG00000229961, ENSG00000229970, ENSG00000229976, ENSG00000229988, ENSG00000229989, ENSG00000229999, ENSG00000230003, ENSG00000230005, ENSG00000230021, ENSG00000230022, ENSG00000230024, ENSG00000230035, ENSG00000230039, ENSG00000230043, ENSG00000230046, ENSG00000230051, ENSG00000230056, ENSG00000230061, ENSG00000230067, ENSG00000230068, ENSG00000230079, ENSG00000230084, ENSG00000230091,
ENSG00000230092, ENSG00000230097, ENSG00000230098, ENSG00000230101, ENSG00000230104, ENSG00000230112, ENSG00000230118, ENSG00000230119, ENSG00000230121, ENSG00000230122, ENSG00000230124, ENSG00000230140, ENSG00000230142, ENSG00000230146, ENSG00000230154, ENSG00000230155, ENSG00000230156, ENSG00000230157, ENSG00000230165, ENSG00000230166, ENSG00000230182, ENSG00000230183, ENSG00000230185, ENSG00000230191, ENSG00000230192,
ENSG00000230198, ENSG00000230201, ENSG00000230204, ENSG00000230212, ENSG00000230216, ENSG00000230227, ENSG00000230258, ENSG00000230267, ENSG00000230273, ENSG00000230287, ENSG00000230289, ENSG00000230290, ENSG00000230294, ENSG00000230295, ENSG00000230306, ENSG00000230309, ENSG00000230310, ENSG00000230311, ENSG00000230313, ENSG00000230323, ENSG00000230330, ENSG00000230331, ENSG00000230337, ENSG00000230338, ENSG00000230339,
ENSG00000230373, ENSG00000230385, ENSG00000230398, ENSG00000230409, ENSG00000230425, ENSG00000230428, ENSG00000230433, ENSG00000230434, ENSG00000230438, ENSG00000230450, ENSG00000230457, ENSG00000230465, ENSG00000230482, ENSG00000230485, ENSG00000230492, ENSG00000230500, ENSG00000230515, ENSG00000230521, ENSG00000230525, ENSG00000230530, ENSG00000230533, ENSG00000230535, ENSG00000230538, ENSG00000230555, ENSG00000230558,
ENSG00000230562, ENSG00000230564, ENSG00000230565, ENSG00000230570, ENSG00000230571, ENSG00000230593, ENSG00000230595, ENSG00000230604, ENSG00000230611, ENSG00000230612, ENSG00000230614, ENSG00000230618, ENSG00000230621, ENSG00000230626, ENSG00000230630, ENSG00000230634, ENSG00000230637, ENSG00000230639, ENSG00000230641, ENSG00000230647, ENSG00000230658, ENSG00000230661, ENSG00000230665, ENSG00000230681, ENSG00000230682,
ENSG00000230690, ENSG00000230695, ENSG00000230710, ENSG00000230729, ENSG00000230731, ENSG00000230739, ENSG00000230750, ENSG00000230756, ENSG00000230757, ENSG00000230769, ENSG00000230777, ENSG00000230783, ENSG00000230796, ENSG00000230807, ENSG00000230813, ENSG00000230823, ENSG00000230832, ENSG00000230833, ENSG00000230834, ENSG00000230840, ENSG00000230847, ENSG00000230849, ENSG00000230863, ENSG00000230865, ENSG00000230866,
ENSG00000230882, ENSG00000230886, ENSG00000230889, ENSG00000230899, ENSG00000230910, ENSG00000230929, ENSG00000230952, ENSG00000230953, ENSG00000230955, ENSG00000230980, ENSG00000230982, ENSG00000230990, ENSG00000230992, ENSG00000230993, ENSG00000230994, ENSG00000231004, ENSG00000231005, ENSG00000231017, ENSG00000231018, ENSG00000231020, ENSG00000231027, ENSG00000231031, ENSG00000231032, ENSG00000231034, ENSG00000231069,
ENSG00000231071, ENSG00000231072, ENSG00000231079, ENSG00000231082, ENSG00000231084, ENSG00000231086, ENSG00000231095, ENSG00000231099, ENSG00000231100, ENSG00000231102, ENSG00000231113, ENSG00000231120, ENSG00000231130, ENSG00000231139, ENSG00000231147, ENSG00000231150, ENSG00000231153, ENSG00000231154, ENSG00000231160, ENSG00000231167, ENSG00000231170, ENSG00000231184, ENSG00000231188, ENSG00000231196, ENSG00000231207,
ENSG00000231208, ENSG00000231210, ENSG00000231228, ENSG00000231231, ENSG00000231240, ENSG00000231243, ENSG00000231245, ENSG00000231264, ENSG00000231265, ENSG00000231276, ENSG00000231280, ENSG00000231293, ENSG00000231294, ENSG00000231296, ENSG00000231300, ENSG00000231302, ENSG00000231304, ENSG00000231310, ENSG00000231313, ENSG00000231328, ENSG00000231331, ENSG00000231334, ENSG00000231344, ENSG00000231345, ENSG00000231346,
ENSG00000231351, ENSG00000231362, ENSG00000231376, ENSG00000231378, ENSG00000231381, ENSG00000231386, ENSG00000231392, ENSG00000231395, ENSG00000231397, ENSG00000231404, ENSG00000231409, ENSG00000231414, ENSG00000231417, ENSG00000231424, ENSG00000231441, ENSG00000231445, ENSG00000231454, ENSG00000231461, ENSG00000231466, ENSG00000231467, ENSG00000231468, ENSG00000231470, ENSG00000231471, ENSG00000231503, ENSG00000231513,
ENSG00000231516, ENSG00000231523, ENSG00000231525, ENSG00000231529, ENSG00000231534, ENSG00000231541, ENSG00000231544, ENSG00000231547, ENSG00000231549, ENSG00000231550, ENSG00000231564, ENSG00000231565, ENSG00000231566, ENSG00000231569, ENSG00000231579, ENSG00000231584, ENSG00000231585, ENSG00000231588, ENSG00000231593, ENSG00000231599, ENSG00000231612, ENSG00000231619, ENSG00000231622, ENSG00000231625, ENSG00000231626,
ENSG00000231643, ENSG00000231648, ENSG00000231655, ENSG00000231665, ENSG00000231668, ENSG00000231675, ENSG00000231684, ENSG00000231694, ENSG00000231699, ENSG00000231700, ENSG00000231702, ENSG00000231703, ENSG00000231707, ENSG00000231711, ENSG00000231712, ENSG00000231715, ENSG00000231722, ENSG00000231726, ENSG00000231728, ENSG00000231739, ENSG00000231741, ENSG00000231744, ENSG00000231762, ENSG00000231764, ENSG00000231770,
ENSG00000231793, ENSG00000231795, ENSG00000231802, ENSG00000231822, ENSG00000231827, ENSG00000231840, ENSG00000231855, ENSG00000231856, ENSG00000231878, ENSG00000231881, ENSG00000231884, ENSG00000231888, ENSG00000231905, ENSG00000231906, ENSG00000231909, ENSG00000231916, ENSG00000231920, ENSG00000231922, ENSG00000231923, ENSG00000231926, ENSG00000231931, ENSG00000231933, ENSG00000231937, ENSG00000231956, ENSG00000231967,
ENSG00000231976, ENSG00000231978, ENSG00000231988, ENSG00000231991, ENSG00000231996, ENSG00000232015, ENSG00000232022, ENSG00000232024, ENSG00000232027, ENSG00000232044, ENSG00000232046, ENSG00000232054, ENSG00000232057, ENSG00000232059, ENSG00000232063, ENSG00000232065, ENSG00000232073, ENSG00000232080, ENSG00000232081, ENSG00000232090, ENSG00000232096, ENSG00000232098, ENSG00000232101, ENSG00000232104, ENSG00000232105,
ENSG00000232111, ENSG00000232114, ENSG00000232136, ENSG00000232142, ENSG00000232161, ENSG00000232162, ENSG00000232167, ENSG00000232174, ENSG00000232185, ENSG00000232187, ENSG00000232196, ENSG00000232200, ENSG00000232202, ENSG00000232203, ENSG00000232208, ENSG00000232212, ENSG00000232220, ENSG00000232229, ENSG00000232230, ENSG00000232238, ENSG00000232240, ENSG00000232241, ENSG00000232242, ENSG00000232249, ENSG00000232259,
ENSG00000232265, ENSG00000232273, ENSG00000232281, ENSG00000232296, ENSG00000232298, ENSG00000232320, ENSG00000232332, ENSG00000232334, ENSG00000232342, ENSG00000232352, ENSG00000232354, ENSG00000232355, ENSG00000232368, ENSG00000232369, ENSG00000232370, ENSG00000232375, ENSG00000232380, ENSG00000232389, ENSG00000232406, ENSG00000232412, ENSG00000232437, ENSG00000232445, ENSG00000232454, ENSG00000232455, ENSG00000232457,
ENSG00000232460, ENSG00000232465, ENSG00000232467, ENSG00000232480, ENSG00000232486, ENSG00000232489, ENSG00000232491, ENSG00000232493, ENSG00000232496, ENSG00000232498, ENSG00000232502, ENSG00000232503, ENSG00000232504, ENSG00000232505, ENSG00000232508, ENSG00000232518, ENSG00000232528, ENSG00000232546, ENSG00000232549, ENSG00000232553, ENSG00000232554, ENSG00000232559, ENSG00000232594, ENSG00000232599, ENSG00000232600,
ENSG00000232603, ENSG00000232605, ENSG00000232608, ENSG00000232610, ENSG00000232618, ENSG00000232624, ENSG00000232627, ENSG00000232630, ENSG00000232633, ENSG00000232654, ENSG00000232658, ENSG00000232663, ENSG00000232668, ENSG00000232675, ENSG00000232690, ENSG00000232696, ENSG00000232698, ENSG00000232699, ENSG00000232702, ENSG00000232718, ENSG00000232722, ENSG00000232725, ENSG00000232727, ENSG00000232728, ENSG00000232734,
ENSG00000232735, ENSG00000232736, ENSG00000232743, ENSG00000232750, ENSG00000232756, ENSG00000232768, ENSG00000232783, ENSG00000232786, ENSG00000232788, ENSG00000232789, ENSG00000232791, ENSG00000232793, ENSG00000232799, ENSG00000232807, ENSG00000232809, ENSG00000232813, ENSG00000232815, ENSG00000232823, ENSG00000232830, ENSG00000232834, ENSG00000232835, ENSG00000232848, ENSG00000232855, ENSG00000232857, ENSG00000232873,
ENSG00000232874, ENSG00000232879, ENSG00000232882, ENSG00000232885, ENSG00000232887, ENSG00000232889, ENSG00000232894, ENSG00000232896, ENSG00000232897, ENSG00000232901, ENSG00000232903, ENSG00000232909, ENSG00000232912, ENSG00000232916, ENSG00000232917, ENSG00000232920, ENSG00000232925, ENSG00000232927, ENSG00000232943, ENSG00000232946, ENSG00000232947, ENSG00000232958, ENSG00000232959, ENSG00000232963, ENSG00000232970,
ENSG00000232983, ENSG00000232989, ENSG00000232994, ENSG00000233008, ENSG00000233010, ENSG00000233018, ENSG00000233020, ENSG00000233021, ENSG00000233025, ENSG00000233028, ENSG00000233033, ENSG00000233037, ENSG00000233038, ENSG00000233040, ENSG00000233044, ENSG00000233047, ENSG00000233058, ENSG00000233063, ENSG00000233070, ENSG00000233073, ENSG00000233081, ENSG00000233098, ENSG00000233105, ENSG00000233108, ENSG00000233109,
ENSG00000233111, ENSG00000233117, ENSG00000233118, ENSG00000233124, ENSG00000233133, ENSG00000233143, ENSG00000233155, ENSG00000233170, ENSG00000233183, ENSG00000233189, ENSG00000233190, ENSG00000233203, ENSG00000233205, ENSG00000233211, ENSG00000233216, ENSG00000233225, ENSG00000233229, ENSG00000233235, ENSG00000233243, ENSG00000233246, ENSG00000233247, ENSG00000233255, ENSG00000233264, ENSG00000233270, ENSG00000233272,
ENSG00000233278, ENSG00000233292, ENSG00000233297, ENSG00000233299, ENSG00000233307, ENSG00000233313, ENSG00000233318, ENSG00000233327, ENSG00000233328, ENSG00000233347, ENSG00000233349, ENSG00000233352, ENSG00000233366, ENSG00000233367, ENSG00000233377, ENSG00000233387, ENSG00000233396, ENSG00000233402, ENSG00000233405, ENSG00000233433, ENSG00000233437, ENSG00000233438, ENSG00000233440, ENSG00000233442, ENSG00000233447,
ENSG00000233454, ENSG00000233455, ENSG00000233457, ENSG00000233467, ENSG00000233473, ENSG00000233482, ENSG00000233483, ENSG00000233484, ENSG00000233487, ENSG00000233491, ENSG00000233492, ENSG00000233509, ENSG00000233511, ENSG00000233514, ENSG00000233516, ENSG00000233526, ENSG00000233529, ENSG00000233531, ENSG00000233541, ENSG00000233543, ENSG00000233547, ENSG00000233551, ENSG00000233576, ENSG00000233578, ENSG00000233581,
ENSG00000233583, ENSG00000233588, ENSG00000233590, ENSG00000233613, ENSG00000233626, ENSG00000233639, ENSG00000233643, ENSG00000233656, ENSG00000233659, ENSG00000233661, ENSG00000233664, ENSG00000233665, ENSG00000233672, ENSG00000233673, ENSG00000233677, ENSG00000233683, ENSG00000233684, ENSG00000233691, ENSG00000233695, ENSG00000233703, ENSG00000233705, ENSG00000233707, ENSG00000233708, ENSG00000233711, ENSG00000233713,
ENSG00000233717, ENSG00000233720, ENSG00000233723, ENSG00000233727, ENSG00000233730, ENSG00000233747, ENSG00000233751, ENSG00000233766, ENSG00000233778, ENSG00000233780, ENSG00000233782, ENSG00000233792, ENSG00000233797, ENSG00000233806, ENSG00000233810, ENSG00000233825, ENSG00000233827, ENSG00000233829, ENSG00000233830, ENSG00000233833, ENSG00000233836, ENSG00000233838, ENSG00000233846, ENSG00000233847, ENSG00000233848,
ENSG00000233854, ENSG00000233858, ENSG00000233860, ENSG00000233868, ENSG00000233870, ENSG00000233871, ENSG00000233872, ENSG00000233877, ENSG00000233885, ENSG00000233891, ENSG00000233902, ENSG00000233915, ENSG00000233918, ENSG00000233928, ENSG00000233929, ENSG00000233933, ENSG00000233934, ENSG00000233937, ENSG00000233943, ENSG00000233951, ENSG00000233952, ENSG00000233963, ENSG00000233966, ENSG00000233971, ENSG00000233974,
ENSG00000233975, ENSG00000233990, ENSG00000233996, ENSG00000233998, ENSG00000234001, ENSG00000234008, ENSG00000234016, ENSG00000234017, ENSG00000234026, ENSG00000234041, ENSG00000234043, ENSG00000234044, ENSG00000234061, ENSG00000234062, ENSG00000234076, ENSG00000234085, ENSG00000234091, ENSG00000234102, ENSG00000234104, ENSG00000234108, ENSG00000234117, ENSG00000234121, ENSG00000234122, ENSG00000234136, ENSG00000234142,
ENSG00000234168, ENSG00000234170, ENSG00000234177, ENSG00000234192, ENSG00000234193, ENSG00000234204, ENSG00000234207, ENSG00000234219, ENSG00000234233, ENSG00000234259, ENSG00000234261, ENSG00000234262, ENSG00000234265, ENSG00000234267, ENSG00000234272, ENSG00000234274, ENSG00000234279, ENSG00000234281, ENSG00000234297, ENSG00000234304, ENSG00000234311, ENSG00000234322, ENSG00000234323, ENSG00000234332, ENSG00000234336,
ENSG00000234337, ENSG00000234338, ENSG00000234340, ENSG00000234350, ENSG00000234352, ENSG00000234355, ENSG00000234356, ENSG00000234367, ENSG00000234373, ENSG00000234382, ENSG00000234384, ENSG00000234402, ENSG00000234419, ENSG00000234421, ENSG00000234425, ENSG00000234436, ENSG00000234445, ENSG00000234457, ENSG00000234460, ENSG00000234466, ENSG00000234476, ENSG00000234478, ENSG00000234489, ENSG00000234494, ENSG00000234500,
ENSG00000234502, ENSG00000234509, ENSG00000234513, ENSG00000234515, ENSG00000234518, ENSG00000234522, ENSG00000234529, ENSG00000234534, ENSG00000234535, ENSG00000234556, ENSG00000234558, ENSG00000234562, ENSG00000234564, ENSG00000234565, ENSG00000234567, ENSG00000234568, ENSG00000234569, ENSG00000234571, ENSG00000234575, ENSG00000234588, ENSG00000234589, ENSG00000234590, ENSG00000234592, ENSG00000234604, ENSG00000234607,
ENSG00000234614, ENSG00000234620, ENSG00000234625, ENSG00000234627, ENSG00000234629, ENSG00000234636, ENSG00000234644, ENSG00000234645, ENSG00000234647, ENSG00000234658, ENSG00000234660, ENSG00000234663, ENSG00000234678, ENSG00000234680, ENSG00000234685, ENSG00000234688, ENSG00000234689, ENSG00000234690, ENSG00000234692, ENSG00000234695, ENSG00000234699, ENSG00000234702, ENSG00000234705, ENSG00000234706, ENSG00000234709,
ENSG00000234713, ENSG00000234721, ENSG00000234758, ENSG00000234761, ENSG00000234766, ENSG00000234770, ENSG00000234771, ENSG00000234773, ENSG00000234775, ENSG00000234784, ENSG00000234789, ENSG00000234800, ENSG00000234811, ENSG00000234814, ENSG00000234816, ENSG00000234819, ENSG00000234832, ENSG00000234835, ENSG00000234838, ENSG00000234844, ENSG00000234863, ENSG00000234871, ENSG00000234890, ENSG00000234894, ENSG00000234896,
ENSG00000234907, ENSG00000234922, ENSG00000234925, ENSG00000234927, ENSG00000234928, ENSG00000234931, ENSG00000234937, ENSG00000234946, ENSG00000234961, ENSG00000234962, ENSG00000234964, ENSG00000234967, ENSG00000234983, ENSG00000234997, ENSG00000235008, ENSG00000235010, ENSG00000235013, ENSG00000235020, ENSG00000235021, ENSG00000235028, ENSG00000235032, ENSG00000235035, ENSG00000235036, ENSG00000235042, ENSG00000235043,
ENSG00000235044, ENSG00000235045, ENSG00000235050, ENSG00000235058, ENSG00000235060, ENSG00000235064, ENSG00000235072, ENSG00000235079, ENSG00000235081, ENSG00000235082, ENSG00000235083, ENSG00000235084, ENSG00000235088, ENSG00000235090, ENSG00000235095, ENSG00000235102, ENSG00000235105, ENSG00000235108, ENSG00000235113, ENSG00000235115, ENSG00000235121, ENSG00000235128, ENSG00000235137, ENSG00000235141, ENSG00000235147,
ENSG00000235150, ENSG00000235151, ENSG00000235159, ENSG00000235166, ENSG00000235174, ENSG00000235181, ENSG00000235182, ENSG00000235186, ENSG00000235189, ENSG00000235200, ENSG00000235205, ENSG00000235211, ENSG00000235214, ENSG00000235232, ENSG00000235237, ENSG00000235238, ENSG00000235240, ENSG00000235253, ENSG00000235278, ENSG00000235280, ENSG00000235282, ENSG00000235286, ENSG00000235289, ENSG00000235290, ENSG00000235297,
ENSG00000235298, ENSG00000235303, ENSG00000235308, ENSG00000235312, ENSG00000235316, ENSG00000235319, ENSG00000235325, ENSG00000235338, ENSG00000235349, ENSG00000235351, ENSG00000235352, ENSG00000235354, ENSG00000235361, ENSG00000235363, ENSG00000235366, ENSG00000235370, ENSG00000235371, ENSG00000235379, ENSG00000235386, ENSG00000235390, ENSG00000235410, ENSG00000235411, ENSG00000235415, ENSG00000235420, ENSG00000235424,
ENSG00000235425, ENSG00000235438, ENSG00000235454, ENSG00000235479, ENSG00000235483, ENSG00000235489, ENSG00000235491, ENSG00000235494, ENSG00000235495, ENSG00000235497, ENSG00000235501, ENSG00000235510, ENSG00000235513, ENSG00000235514, ENSG00000235522, ENSG00000235525, ENSG00000235532, ENSG00000235534, ENSG00000235537, ENSG00000235546, ENSG00000235549, ENSG00000235554, ENSG00000235555, ENSG00000235559, ENSG00000235581,
ENSG00000235586, ENSG00000235594, ENSG00000235595, ENSG00000235606, ENSG00000235609, ENSG00000235616, ENSG00000235629, ENSG00000235636, ENSG00000235645, ENSG00000235663, ENSG00000235665, ENSG00000235669, ENSG00000235674, ENSG00000235677, ENSG00000235681, ENSG00000235683, ENSG00000235685, ENSG00000235689, ENSG00000235695, ENSG00000235701, ENSG00000235717, ENSG00000235720, ENSG00000235733, ENSG00000235734, ENSG00000235738,
ENSG00000235746, ENSG00000235748, ENSG00000235756, ENSG00000235775, ENSG00000235785, ENSG00000235787, ENSG00000235790, ENSG00000235804, ENSG00000235810, ENSG00000235811, ENSG00000235816, ENSG00000235819, ENSG00000235822, ENSG00000235829, ENSG00000235833, ENSG00000235847, ENSG00000235848, ENSG00000235857, ENSG00000235888, ENSG00000235892, ENSG00000235901, ENSG00000235908, ENSG00000235910, ENSG00000235911, ENSG00000235912,
ENSG00000235924, ENSG00000235926, ENSG00000235943, ENSG00000235944, ENSG00000235945, ENSG00000235955, ENSG00000235957, ENSG00000235967, ENSG00000235988, ENSG00000235991, ENSG00000235993, ENSG00000235994, ENSG00000236005, ENSG00000236008, ENSG00000236012, ENSG00000236015, ENSG00000236017, ENSG00000236021, ENSG00000236025, ENSG00000236030, ENSG00000236035, ENSG00000236044, ENSG00000236053, ENSG00000236054, ENSG00000236056,
ENSG00000236062, ENSG00000236065, ENSG00000236068, ENSG00000236080, ENSG00000236085, ENSG00000236086, ENSG00000236094, ENSG00000236099, ENSG00000236105, ENSG00000236107, ENSG00000236115, ENSG00000236118, ENSG00000236121, ENSG00000236123, ENSG00000236146, ENSG00000236153, ENSG00000236156, ENSG00000236164, ENSG00000236165, ENSG00000236172, ENSG00000236176, ENSG00000236180, ENSG00000236182, ENSG00000236190, ENSG00000236200,
ENSG00000236208, ENSG00000236217, ENSG00000236229, ENSG00000236240, ENSG00000236244, ENSG00000236246, ENSG00000236255, ENSG00000236257, ENSG00000236258, ENSG00000236262, ENSG00000236269, ENSG00000236278, ENSG00000236281, ENSG00000236285, ENSG00000236307, ENSG00000236312, ENSG00000236318, ENSG00000236323, ENSG00000236325, ENSG00000236327, ENSG00000236333, ENSG00000236337, ENSG00000236341, ENSG00000236347, ENSG00000236349,
ENSG00000236352, ENSG00000236354, ENSG00000236355, ENSG00000236360, ENSG00000236365, ENSG00000236375, ENSG00000236380, ENSG00000236382, ENSG00000236394, ENSG00000236405, ENSG00000236408, ENSG00000236411, ENSG00000236414, ENSG00000236420, ENSG00000236430, ENSG00000236437, ENSG00000236439, ENSG00000236440, ENSG00000236442, ENSG00000236445, ENSG00000236447, ENSG00000236456, ENSG00000236473, ENSG00000236474, ENSG00000236476,
ENSG00000236478, ENSG00000236480, ENSG00000236491, ENSG00000236493, ENSG00000236500, ENSG00000236504, ENSG00000236514, ENSG00000236519, ENSG00000236527, ENSG00000236533, ENSG00000236535, ENSG00000236540, ENSG00000236542, ENSG00000236549, ENSG00000236555, ENSG00000236562, ENSG00000236580, ENSG00000236583, ENSG00000236591, ENSG00000236592, ENSG00000236603, ENSG00000236604, ENSG00000236616, ENSG00000236617, ENSG00000236621,
ENSG00000236636, ENSG00000236643, ENSG00000236646, ENSG00000236648, ENSG00000236658, ENSG00000236677, ENSG00000236681, ENSG00000236683, ENSG00000236686, ENSG00000236691, ENSG00000236710, ENSG00000236713, ENSG00000236714, ENSG00000236717, ENSG00000236741, ENSG00000236751, ENSG00000236764, ENSG00000236773, ENSG00000236790, ENSG00000236796, ENSG00000236807, ENSG00000236811, ENSG00000236814, ENSG00000236816, ENSG00000236818,
ENSG00000236822, ENSG00000236827, ENSG00000236848, ENSG00000236857, ENSG00000236858, ENSG00000236860, ENSG00000236867, ENSG00000236869, ENSG00000236876, ENSG00000236894, ENSG00000236907, ENSG00000236908, ENSG00000236928, ENSG00000236930, ENSG00000236936, ENSG00000236939, ENSG00000236940, ENSG00000236942, ENSG00000236944, ENSG00000236953, ENSG00000236957, ENSG00000236960, ENSG00000236963, ENSG00000236993, ENSG00000236998,
ENSG00000237000, ENSG00000237001, ENSG00000237004, ENSG00000237008, ENSG00000237017, ENSG00000237021, ENSG00000237025, ENSG00000237026, ENSG00000237027, ENSG00000237039, ENSG00000237042, ENSG00000237053, ENSG00000237054, ENSG00000237065, ENSG00000237072, ENSG00000237073, ENSG00000237074, ENSG00000237077, ENSG00000237082, ENSG00000237090, ENSG00000237092, ENSG00000237107, ENSG00000237126, ENSG00000237130, ENSG00000237137,
ENSG00000237138, ENSG00000237141, ENSG00000237154, ENSG00000237158, ENSG00000237163, ENSG00000237166, ENSG00000237169, ENSG00000237193, ENSG00000237194, ENSG00000237205, ENSG00000237206, ENSG00000237212, ENSG00000237217, ENSG00000237227, ENSG00000237234, ENSG00000237236, ENSG00000237249, ENSG00000237259, ENSG00000237263, ENSG00000237264, ENSG00000237268, ENSG00000237273, ENSG00000237274, ENSG00000237276, ENSG00000237279,
ENSG00000237285, ENSG00000237298, ENSG00000237301, ENSG00000237308, ENSG00000237317, ENSG00000237323, ENSG00000237329, ENSG00000237331, ENSG00000237336, ENSG00000237349, ENSG00000237351, ENSG00000237352, ENSG00000237360, ENSG00000237361, ENSG00000237363, ENSG00000237373, ENSG00000237379, ENSG00000237380, ENSG00000237389, ENSG00000237396, ENSG00000237398, ENSG00000237402, ENSG00000237415, ENSG00000237417, ENSG00000237418,
ENSG00000237423, ENSG00000237426, ENSG00000237436, ENSG00000237438, ENSG00000237439, ENSG00000237444, ENSG00000237451, ENSG00000237453, ENSG00000237458, ENSG00000237460, ENSG00000237478, ENSG00000237490, ENSG00000237493, ENSG00000237494, ENSG00000237499, ENSG00000237517, ENSG00000237525, ENSG00000237528, ENSG00000237530, ENSG00000237539, ENSG00000237550, ENSG00000237552, ENSG00000237553, ENSG00000237555, ENSG00000237557,
ENSG00000237580, ENSG00000237584, ENSG00000237585, ENSG00000237590, ENSG00000237601, ENSG00000237609, ENSG00000237612, ENSG00000237620, ENSG00000237623, ENSG00000237629, ENSG00000237637, ENSG00000237639, ENSG00000237642, ENSG00000237643, ENSG00000237645, ENSG00000237653, ENSG00000237655, ENSG00000237661, ENSG00000237662, ENSG00000237663, ENSG00000237669, ENSG00000237670, ENSG00000237701, ENSG00000237704, ENSG00000237705,
ENSG00000237719, ENSG00000237722, ENSG00000237728, ENSG00000237745, ENSG00000237746, ENSG00000237749, ENSG00000237753, ENSG00000237758, ENSG00000237775, ENSG00000237782, ENSG00000237784, ENSG00000237786, ENSG00000237797, ENSG00000237799, ENSG00000237831, ENSG00000237833, ENSG00000237836, ENSG00000237849, ENSG00000237854, ENSG00000237861, ENSG00000237863, ENSG00000237864, ENSG00000237876, ENSG00000237877, ENSG00000237879,
ENSG00000237882, ENSG00000237885, ENSG00000237887, ENSG00000237888, ENSG00000237892, ENSG00000237897, ENSG00000237901, ENSG00000237920, ENSG00000237922, ENSG00000237923, ENSG00000237931, ENSG00000237936, ENSG00000237939, ENSG00000237940, ENSG00000237945, ENSG00000237947, ENSG00000237963, ENSG00000237977, ENSG00000237978, ENSG00000237980, ENSG00000237982, ENSG00000237990, ENSG00000238008, ENSG00000238013, ENSG00000238018,
ENSG00000238022, ENSG00000238029, ENSG00000238040, ENSG00000238041, ENSG00000238042, ENSG00000238045, ENSG00000238048, ENSG00000238049, ENSG00000238055, ENSG00000238058, ENSG00000238059, ENSG00000238061, ENSG00000238072, ENSG00000238073, ENSG00000238076, ENSG00000238077, ENSG00000238085, ENSG00000238108, ENSG00000238110, ENSG00000238123, ENSG00000238131, ENSG00000238132, ENSG00000238137, ENSG00000238138, ENSG00000238139,
ENSG00000238141, ENSG00000238143, ENSG00000238150, ENSG00000238153, ENSG00000238156, ENSG00000238164, ENSG00000238166, ENSG00000238168, ENSG00000238178, ENSG00000238188, ENSG00000238189, ENSG00000238190, ENSG00000238221, ENSG00000238223, ENSG00000238224, ENSG00000238246, ENSG00000238251, ENSG00000238254, ENSG00000238257, ENSG00000238259, ENSG00000238262, ENSG00000238266, ENSG00000238275, ENSG00000238279, ENSG00000238286,
ENSG00000238287, ENSG00000238290, ENSG00000238324, ENSG00000238344, ENSG00000238755, ENSG00000238837, ENSG00000238842, ENSG00000239112, ENSG00000239207, ENSG00000239210, ENSG00000239218, ENSG00000239227, ENSG00000239238, ENSG00000239254, ENSG00000239256, ENSG00000239265, ENSG00000239280, ENSG00000239281, ENSG00000239323, ENSG00000239332, ENSG00000239351, ENSG00000239392, ENSG00000239395, ENSG00000239405, ENSG00000239408

Factor: FOXA1 (forkhead box A1)
